Gene list: H3K9ac_Stomach Smooth Muscle (part 2 of 2)
Species: Homo sapiens
Database: Harmonizome dataset Roadmap Epigenomics Histone Modification Site Profiles
Set type: histone modification site profile
Association: gene-histone modification site profile associations by modification of histone near gene in cell or tissue
Measurement: histone DNA-binding by ChIP-seq

Genes, continued:
MTHFD2, MTHFS, MTHFSD, MTIF2, MTIF3, MTMR1, MTMR11, MTMR14, MTMR2, MTMR3, MTMR8, MTNAP1, MTPN, MTRF1, MTRFR, MTUS1, MTX3, MVB12A, MVD, MX2, MXD4, MYBBP1A, MYBL1, MYBPHL, MYCBP,
MYCBP2, MYCBPAP, MYCNOS, MYDGF, MYL12A, MYLK, MYNN, MYO10, MYO15B, MYO1E, MYO1F, MYO5A, MYO6, MYO7A, MYRIP, MZT1, MZT2A, N4BP2, NAA38, NAA60, NABP2, NACAD, NACC1, NAMPT, NANP,
NAP1L2, NAP1L3, NAPRT, NARF, NBEAL1, NBPF3, NBR1, NBR2, NCAM2, NCAPH, NCAPH2, NCEH1, NCK1, NCLN, NCOA3, NCOR1, NDC1, NDFIP1, NDNF, NDUFA11, NDUFA12, NDUFA3, NDUFA6, NDUFAF1, NDUFAF2,
NDUFAF4, NDUFAF6, NDUFAF7, NDUFAF8, NDUFB11, NDUFB2, NDUFB5, NDUFB9, NDUFS4, NDUFS5, NDUFS6, NDUFS7, NDUFV1, NDUFV3, NECAP1, NECTIN1, NECTIN3, NEDD4, NEIL2, NEIL3, NEK10, NEK2, NEK3, NEK4, NEMP1,
NEO1, NES, NEURL2, NEURL3, NF1, NFATC3, NFKB1, NFKBIB, NFRKB, NFS1, NGDN, NGLY1, NHLRC2, NHLRC3, NIF3L1, NINL, NIPA2, NIPAL1, NIPSNAP2, NKAPL, NKIRAS1, NKRF, NKX3-1, NLGN3, NLN,
NLRP1, NLRP14, NME1, NME1-NME2, NME9, NMI, NMNAT1, NMNAT3, NMT2, NNAT, NOC4L, NOL10, NOL11, NOL4, NOL8, NOM1, NOP2, NOPCHAP1, NOS1AP, NOX5, NOXA1, NPAT, NPHP4, NPM3, NPR1,
NPTX1, NQO1, NR2F6, NRDC, NRDE2, NRF1, NRGN, NRIP1, NRIP2, NRIP3, NRN1, NSD2, NSDHL, NSL1, NSMF, NSUN2, NSUN5, NSUN7, NT5C1A, NT5DC3, NT5M, NTAQ1, NUAK2, NUBP1, NUCB2,
NUDC, NUDT1, NUDT12, NUDT13, NUDT15, NUDT16L2P, NUDT17, NUDT5, NUDT9, NUP107, NUP133, NUP210L, NUP35, NUP50, NUP54, NUP85, NUP93, NUS1, NUSAP1, OAS2, OCIAD2, OCRL, ODAD4, ODF2, OFD1,
OGFOD3, OIP5, OLA1, OLFM1, OLFML1, OMD, OPA1, OPA3, OPHN1, OPLAH, OPTN, ORC1, ORC2, ORC3, ORC4, ORMDL3, OS9, OSBP2, OSBPL3, OSGEPL1, OSMR, OSR1, OSR2, OSTC, OSTM1,
OTUD4, OTUD5, OTULIN, OXA1L, OXSM, OXSR1, P2RX4, P3H4, P4HA1, PABPC5, PACRG, PAFAH1B3, PAG1, PAIP1, PAIP2, PAK2, PALB2, PALM2AKAP2, PAM, PAM16, PAPOLG, PAQR4, PAQR8, PARP9, PARPBP,
PATJ, PAWR, PAXBP1, PAXBP1-AS1, PAXX, PBK, PBRM1, PC, PCDH1, PCDH10, PCDHAC2, PCDHB15, PCDHB4, PCDHB7, PCGF2, PCGF3, PCGF6, PCLAF, PCMTD1, PCSK4, PCSK6, PCTP, PDCD10, PDCD11, PDCD1LG2,
PDCD2L, PDE10A, PDE12, PDE4D, PDGFC, PDHA1, PDK2, PDK3, PDP2, PDSS1, PDSS2, PDXDC1, PDXDC2P-NPIPB14P, PEBP4, PELI2, PEPD, PERP, PET100, PEX10, PEX11A, PEX13, PEX16, PEX5, PFAS, PFKFB3,
PFKM, PGAM1, PGAM5, PGAP4, PGAP6, PGBD2, PGBD4, PGD, PGGHG, PGM2L1, PGRMC1, PHF11, PHF19, PHF23, PHKA2, PHKB, PHOSPHO2, PHOSPHO2-KLHL23, PHTF1, PHTF2, PHYHIP, PHYKPL, PI15, PICK1, PIGB,
PIGH, PIGN, PIGS, PIGX, PIGZ, PIK3AP1, PIK3IP1, PIK3R3, PILRA, PILRB, PIM2, PIMREG, PIP5K1B, PIR, PITPNM1, PJA1, PJA2, PKD1, PKHD1L1, PKM, PKN1, PKNOX1, PLA2G12A, PLA2R1, PLAAT5,
PLAC9, PLAG1, PLAGL1, PLAT, PLAU, PLBD1, PLCB1, PLCB4, PLCD4, PLCL1, PLCXD1, PLEKHA1, PLEKHA8, PLEKHB2, PLEKHF1, PLEKHG1, PLEKHM1P1, PLEKHM2, PLEKHO2, PLIN3, PLK4, PLOD3, PLRG1, PLS1, PLXDC2,
PLXNA3, PMM2, PMS2P1, PMS2P4, PMS2P5, PNMA8A, PNPLA4, PNPLA7, POC1A, PODNL1, PODXL, PODXL2, POGLUT3, POLA1, POLA2, POLD3, POLH, POLL, POLM, POLQ, POLR1A, POLR1B, POLR1D, POLR1F, POLR1G,
POLR1H, POLR2B, POLR2D, POLR2H, POLR2J3, POLR2J4, POLR3F, POLR3K, POLRMT, POM121, POM121C, POMT1, POMZP3, PON2, PON3, POP4, POPDC1, POPDC1-AS1, POR, PORCN, POU2AF3, POU2F2, POU3F2, PPAN, PPAN-P2RY11,
PPDPF, PPFIA3, PPFIBP1, PPFIBP2, PPHLN1, PPIC, PPID, PPIL3, PPIL6, PPM1H, PPP1CB, PPP1R13B, PPP1R2, PPP1R3E, PPP1R42, PPP1R7, PPP1R9A, PPP1R9B, PPP2R1A, PPP2R3B, PPP2R5D, PPP3CA, PPP3CA-DT, PPT1, PPWD1,
PRC1, PRDM16, PRDM8, PRDX4, PRELID3A, PREP, PREX2, PRH1-PRR4, PRIM1, PRKAA1, PRKAG2, PRKAR1A, PRKAR1B, PRKCD, PRKD1, PRKDC, PRKG1, PRKRIP1, PRMT2IP, PRNP, PRORP, PRORSD1P, PROSER1, PROX1, PRPF18,
PRPF31, PRPF38A, PRPF39, PRPS1, PRR12, PRR5, PRRG4, PRRT2, PRRT4, PRRX1, PRSS35, PRTFDC1, PRXL2B, PSAT1, PSEN1, PSIP1, PSMA6, PSMB10, PSMB7, PSMC4, PSMD1, PSMD10, PSMD13, PSMD14, PSMD3,
PSMD4, PSMD5, PSMD8, PSME4, PSMG1, PSRC1, PTAR1, PTCD3, PTCH2, PTCHD1, PTDSS2, PTER, PTGER2, PTGER3, PTGES, PTGR1, PTK7, PTN, PTPN18, PTPN7, PTPRM, PTPRZ1, PTRHD1, PUDP, PURB,
PURG, PUS10, PUS3, PUS7L, PVR, PWWP2A, PXDN, PXMP2, PXMP4, PXN, PYCR2, PYGL, PYROXD1, PYROXD2, QPCTL, QSER1, QTGAL, QTMAN, QTRT1, R3HCC1L, R3HDM4, RAB10, RAB11FIP3, RAB15, RAB20,
RAB22A, RAB27B, RAB36, RAB3A, RAB3GAP2, RAB3IL1, RAB40B, RAB4B, RAB4B-EGLN2, RAB5A, RAB6B, RABEP2, RABGEF1, RABL2A, RABL2B, RABL3, RABL6, RACK1, RAD17, RAD18, RAD51, RAD51AP1, RAD51AP2, RAD51D, RAD51L3-RFFL,
RAD52, RAD54L, RADX, RAET1E, RAI14, RALB, RALGAPB, RANBP10, RANBP2, RANBP6, RANBP9, RAP2A, RARRES1, RARS1, RARS2, RASA2, RASD2, RASGRP2, RASL11B, RASSF7, RASSF9, RAVER1, RBAK, RBAK-RBAKDN, RBBP5,
RBFA, RBL1, RBM10, RBM11, RBM12B-AS1, RBM25, RBM34, RBM43, RBM45, RBM7, RBM8A, RBMS3, RBMX2, RBP1, RBSN, RBX1, RC3H2, RCC1L, RCHY1, RCN1, RCOR1, RCOR3, RCSD1, RECK, RECQL,
REEP3, RELL1, REM1, REPIN1, RETREG1, RFK, RFWD3, RFXANK, RGN, RGPD5, RGS17, RGS22, RGS9BP, RHBDF1, RHBDL2, RHEBL1, RHPN1, RHPN1-AS1, RIC1, RIC3, RIC8B, RIN3, RIOK1, RIOX2, RIPOR2,
RIPPLY2, RIT1, RLF, RMC1, RMI2, RMND5A, RMND5B, RNASE4, RNASE7, RNASEL, RND1, RNF112, RNF114, RNF149, RNF169, RNF19A, RNF32, RNF32-DT, RNF34, RNLS, RNPEP, RNPS1, RNU11, RNU6ATAC, RO60,
ROBO4, ROCK1, ROCK1P1, ROMO1, ROPN1L, RPA1, RPAP1, RPF2, RPGRIP1L, RPIA, RPL10, RPL21, RPL21P28, RPL23AP53, RPL23AP7, RPL26L1, RPL32, RPL36AL, RPL37A, RPL39, RPL39L, RPLP0, RPP25, RPRD1A, RPRD2,
RPS15, RPS2P32, RPS3A, RPS4Y1, RPS5, RPS6KA1, RPS6KA2, RPS6KC1, RPUSD1, RPUSD3, RRAGA, RRAGD, RRAS, RRN3, RRN3P3, RRP1, RRP12, RRP15, RRP7A, RSF1, RSL24D1, RSPH4A, RSPRY1, RSRC1, RTEL1,
RTEL1-TNFRSF6B, RTF2, RTKN2, RTL6, RTN4IP1, RTP4, RUNDC3B, RUNX1, RUNX2, RUSC2, RWDD4, RYBP, S1PR1, SAAL1, SACK1G, SAFB, SAFB2, SALL2, SAMD12, SAMD5, SAMD8, SAMD9, SAMM50, SANBR, SAP30,
SAP30L, SAR1B, SARM1, SARS2, SART1, SASS6, SBDSP1, SBK1, SCAF4, SCAMP1, SCAMP4, SCAMP5, SCARNA12, SCARNA13, SCARNA16, SCARNA17, SCML1, SCML2, SCN1B, SCN3B, SCN4B, SCN5A, SCN9A, SCRN2, SCRN3,
SCUBE2, SCUBE3, SDAD1, SDCBP, SDF2L1, SDHAF1, SDHAF2, SDHAF4, SDHAP1, SDHAP2, SDK1, SDR42E1, SDSL, SEC11C, SEC16A, SEC22C, SEC24A, SEC24C, SEC61A2, SECISBP2L, SECTM1, SELENOF, SELENOI, SELENOK, SEMA4F,
SEMA5A, SEMA5B, SEMA6C, SEMA7A, SENP1, SENP7, SEPTIN5, SEPTIN7P2, SEPTIN7P9, SERAC1, SERBP1, SERHL2, SERINC5, SESN3, SETD5, SF3B5, SFSWAP, SFXN4, SGIP1, SGMS1, SGMS2, SGO1, SGO2, SGPL1, SGTA,
SGTB, SH2B1, SH3BGRL2, SH3BP4, SH3GL3, SH3PXD2A, SH3RF1, SH3RF2, SH3TC1, SHC2, SHC3, SHC4, SHFL, SHISAL1, SHLD1, SHMT1, SHROOM4, SIAH2, SIAH3, SIK1, SIK2, SIKE1, SIL1, SIPA1, SIPA1L3,
SIRPA, SIRT2, SIRT3, SIRT4, SIRT5, SKA1, SKP1, SLAIN1, SLC10A3, SLC10A7, SLC12A9, SLC13A3, SLC16A1, SLC16A10, SLC16A13, SLC16A4, SLC16A9, SLC17A5, SLC19A1, SLC1A3, SLC1A7, SLC22A15, SLC24A3, SLC25A10, SLC25A12,
SLC25A14, SLC25A15, SLC25A16, SLC25A18, SLC25A19, SLC25A21, SLC25A24, SLC25A27, SLC25A33, SLC25A39, SLC25A42, SLC25A43, SLC25A46, SLC25A5, SLC25A5-AS1, SLC25A51, SLC25A53, SLC25A6, SLC26A2, SLC26A6, SLC27A4, SLC2A4RG, SLC30A4, SLC30A6, SLC30A7,
SLC31A1, SLC33A2, SLC35A1, SLC35A3, SLC35B4, SLC35D4, SLC35E2A, SLC35E2B, SLC35E4, SLC35F2, SLC35F5, SLC35G1, SLC35G2, SLC35G6, SLC38A9, SLC39A14, SLC39A3, SLC39A8, SLC43A1, SLC44A2, SLC44A3, SLC49A3, SLC49A4, SLC4A1AP, SLC52A2,
SLC6A1, SLC6A8, SLC71A2, SLC71A3P, SLC7A2, SLC7A5P1, SLC7A6OS, SLC9A3-OT1, SLC9A6, SLC9A7P1, SLC9A8, SLC9A9, SLC9B1, SLC9B2, SLCO3A1, SLEAR, SLFN12, SLFN12L, SLFN13, SLFN5, SLIT2, SLITRK5, SLMAP, SLX4, SMAGP,
SMARCAL1, SMC1A, SMC6, SMG1, SMIM15, SMIM20, SMIM26, SMIM8, SMOC2, SMPD2, SMPD4, SMPDL3A, SMS, SMYD2, SMYD4, SNCAIP, SNED1, SNF8, SNHG11, SNHG7, SNORA14B, SNORA16A, SNORA17A, SNORA27, SNORA28,
SNORA38, SNORA4, SNORA44, SNORA6, SNORA63, SNORA70, SNORD10, SNORD100, SNORD102, SNORD111, SNORD111B, SNORD12C, SNORD18B, SNORD22, SNORD31, SNORD36A, SNORD36B, SNORD38A, SNORD45B, SNORD46, SNORD61, SNORD68, SNORD82, SNORD87, SNORD96A,
SNPH, SNRNP25, SNRPB, SNRPC, SNRPD2, SNRPE, SNRPF, SNU13, SNX14, SNX15, SNX29, SNX32, SNX6, SNX7, SNX8, SNX9, SOCS1, SOD1, SORCS2, SORD, SORL1, SOS2, SOSTDC1, SOX10, SOX30,
SOX5, SOX7, SP110, SP140L, SP4, SPACA9, SPAG5, SPAG5-AS1, SPAST, SPATA32, SPATS2, SPC24, SPECC1, SPEN, SPEN-AS1, SPESP1, SPG11, SPG7, SPHK1, SPIDR, SPIN2B, SPIN3, SPIN4, SPINT2, SPNS1,
SPOCK2, SPPL2A, SPRING1, SPRY2, SPSB3, SRD5A1, SREK1, SRFBP1, SRGAP3, SRM, SRP54, SRP68, SRP72, SRRD, SRSF11, SSBP1, SSBP3, SSBP4, SSH2, SSH3, SSR2, SSR4, ST20, ST20-MTHFS, ST3GAL6,
ST6GALNAC2, ST6GALNAC3, STAC, STAG3L2, STAG3L4, STARD10, STARD4, STARD5, STAU2, STBD1, STEAP1, STEAP3, STIL, STIM2, STK11IP, STK26, STK32A, STK32B, STK32C, STOML2, STPG2, STRAP, STRBP, STRIP1, STRN,
STRN3, STT3A, STX18, STX1A, STX2, STX8, STXBP6, STYX, SUCLG1, SUGT1P1, SUGT1P3, SULF2, SULT1C4, SUMF1, SUN2, SUPT20H, SUPT3H, SUPT7L, SUV39H1, SUZ12, SUZ12P1, SVBP, SVEP1, SVIP, SWAP70,
SYCE3, SYDE1, SYDE2, SYMPK, SYNJ1, SYNJ2BP, SYNJ2BP-COX16, SYNRG, SYP, SYPL2, SYT11, SYT17, SYT3, SZRD1, TACO1, TADA2B, TAF1A, TAF1C, TAF2, TAF5, TAF6L, TAF7, TAF9, TAF9B, TAFAZZIN,
TAGLN2, TAL1, TALDO1, TANC1, TANGO6, TARBP1, TAS1R1, TASOR, TASOR2, TASP1, TATDN3, TAX1BP1, TAX1BP3, TBC1D13, TBC1D16, TBC1D19, TBC1D2, TBC1D22B, TBC1D25, TBC1D32, TBC1D4, TBC1D8B, TBC1D9, TBCC, TBCE,
TBCK, TBKBP1, TBX2, TBXA2R, TBXAS1, TCEAL3, TCEAL7, TCEAL9, TCP1, TDRKH, TDRP, TEAD2, TEAD4, TEC, TEDC2, TEKT2, TELO2, TEPSIN, TESK1, TESK2, TFAM, TFPT, TGFA, THAP6, THAP7,
THAP7-AS1, THNSL1, THOC2, THOC7, THSD1P1, THSD7A, THUMPD2, TIA1, TICAM1, TICRR, TIGD3, TIGD7, TIMCC, TIMM13, TIMM17B, TIMM23, TIMM29, TIMM8A, TIMP4, TIPARP, TIPRL, TJP2, TKFC, TLCD4-RWDD3, TLE1,
TLE6, TLK2, TLL1, TLR1, TLR2, TLR3, TLR6, TM9SF1, TM9SF2, TMBIM4, TMC7, TMCC2, TMCO4, TMCO6, TMED1, TMED3, TMED4, TMEM101, TMEM105, TMEM106A, TMEM106B, TMEM106C, TMEM11, TMEM120A, TMEM123,
TMEM126A, TMEM127, TMEM131, TMEM132A, TMEM132E, TMEM154, TMEM160, TMEM164, TMEM169, TMEM17, TMEM170B, TMEM175, TMEM176A, TMEM177, TMEM183A, TMEM183BP, TMEM184C, TMEM186, TMEM200C, TMEM205, TMEM209, TMEM217, TMEM232, TMEM237, TMEM240,
TMEM248, TMEM256, TMEM256-PLSCR3, TMEM268, TMEM37, TMEM38B, TMEM40, TMEM42, TMEM43, TMEM44, TMEM45A, TMEM50B, TMEM53, TMEM54, TMEM59, TMEM60, TMEM67, TMEM74, TMEM79, TMEM80, TMEM86A, TMEM87A, TMEM87B, TMOD2, TMPO,
TMPPE, TMSB15B, TMSB4X, TMT1A, TMTC2, TMUB2, TNFAIP1, TNFAIP6, TNFAIP8, TNFRSF11B, TNFSF15, TNFSF9, TNKS, TNKS2, TNNC1, TNPO1, TNRC18, TOB1, TOGARAM1, TOM1L2, TOMM20L, TOMM40, TOMM70, TOP2A, TOP3B,
TOP6BL, TOPBP1, TOPORS, TOR1A, TOR4A, TP53I3, TP53TG1, TPCN2, TPD52, TPGS2, TPPP3, TPR, TPRKB, TPTEP1, TPX2, TRABD2A, TRAF1, TRAF2, TRAF3IP2-AS1, TRAF7, TRAIP, TRAM1L1, TRAP1, TRAPPC2, TRAPPC2B,
TRAPPC2L, TRHDE, TRIAP1, TRIM14, TRIM21, TRIM25, TRIM41, TRIM44, TRIM52, TRIM59, TRIM6-TRIM34, TRIM61, TRIM9, TRIP10, TRIP12, TRIP13, TRIP4, TRIR, TRMO, TRMT10C, TRMT11, TRMT13, TRMT6, TRNT1, TRPC3,
TRRAP, TRUB1, TSACC, TSC22D3, TSEN15, TSEN2, TSEN34, TSLIG2, TSLIG3C, TSNAXIP1, TSPAN11, TSPAN12, TSPAN19, TSPAN31, TSR3, TSSC4, TSSK3, TSSK6, TTBK2, TTC1, TTC14, TTC21B, TTC27, TTC28, TTC38,
TTC7A, TTF1, TTK, TTLL12, TTLL7, TTLL9, TTPA, TTTY15, TUBB2A, TUBB6, TUBD1, TUBGCP4, TUFM, TULP2, TULP3, TUSC3, TVP23B, TWNK, TXLNB, TXLNGY, TXNDC16, TXNDC9, TXNIP, TYMSOS, TYW2,
TYW3, UACA, UAP1L1, UBA52, UBA6, UBAC1, UBAC2, UBAC2-AS1, UBALD1, UBAP1, UBAP2, UBASH3B, UBE2D4, UBE2F, UBE2F-SCLY, UBE2J1, UBE2K, UBE2L6, UBE2Q2P1, UBE2R2, UBE2T, UBE2V2, UBFD1, UBL7, UBLCP1,
UBP1, UBR5, UBTD2, UBXN1, UBXN7, UBXN8, UCHL3, UCK1, UCK2, UCKL1-AS1, UCP1, UCP2, UGGT2, ULBP3, ULK4, UNC119, UNC79, UPF3B, UPP1, UQCC2, UQCRB, UROD, USE1, USF3, USP14,
USP22, USP27X, USP3, USP34, USP36, USP40, USP46, USP49, USP51, UTP14A, UTP20, UTP3, UVSSA, UXT, VAMP7, VAV3, VCF1, VCL, VCPKMT, VEGFC, VEZT, VMA21, VOPP1, VPS13B, VPS16,
VPS18, VPS26A, VPS28, VPS35, VPS35L, VPS37C, VPS41, VPS45, VSIG10, VSNL1, VTA1, VTRNA1-1, VWA5A, VWA8, WAPL, WARS2, WASF1, WASF2, WASF3, WASHC2A, WASHC2C, WASL, WDFY3-AS2, WDR12, WDR13,
WDR17, WDR24, WDR3, WDR4, WDR43, WDR45, WDR6, WDR73, WDR90, WDR93, WDSUB1, WEE1, WFIKKN2, WHAMMP2, WHAMMP3, WIPF2, WNK1, WNK2, WNK3, WNK4, WSCD1, WWC2, WWC2-AS2, WWP2, XAB2,
XAF1, XKR8, XPO1, XPO4, XPO5, XPOT, XPR1, XRCC2, XRN1, XRN2, XYLT2, YBEY, YBX2, YDJC, YIPF1, YIPF2, YIPF4, YJU2, YPEL1, YTHDC2, ZBED3, ZBTB18, ZBTB21, ZBTB33, ZBTB37,
ZBTB48, ZBTB7B, ZBTB8B, ZC2HC1A, ZC2HC1B, ZC3H12C, ZC3H14, ZC3H15, ZC3H18, ZC3HAV1L, ZC3HC1, ZCCHC10, ZCCHC18, ZCCHC9, ZCRB1, ZDHHC1, ZDHHC12, ZDHHC13, ZDHHC14, ZDHHC15, ZDHHC17, ZDHHC20, ZDHHC23, ZDHHC8BP, ZFAND1,
ZFAND2A, ZFAND4, ZFHX4, ZFP1, ZFP2, ZFP28, ZFP3, ZFP30, ZFP37, ZFP64, ZFP69B, ZFP82, ZFP90, ZFPM2, ZFR, ZFYVE16, ZFYVE27, ZGPAT, ZHX2, ZIK1, ZKSCAN2, ZKSCAN7, ZMAT3, ZMYM5, ZMYND11,
ZNF10, ZNF107, ZNF112, ZNF12, ZNF121, ZNF132, ZNF133, ZNF134, ZNF135, ZNF14, ZNF140, ZNF141, ZNF146, ZNF154, ZNF155, ZNF165, ZNF169, ZNF174, ZNF175, ZNF180, ZNF181, ZNF182, ZNF184, ZNF189, ZNF2,
ZNF20, ZNF204P, ZNF214, ZNF215, ZNF22-AS1, ZNF222, ZNF223, ZNF224, ZNF225, ZNF226, ZNF229, ZNF23, ZNF230, ZNF232, ZNF234, ZNF235, ZNF248, ZNF25, ZNF254, ZNF256, ZNF257, ZNF26, ZNF260, ZNF263, ZNF266,
ZNF274, ZNF28, ZNF280D, ZNF283, ZNF284, ZNF285, ZNF286A, ZNF286B, ZNF287, ZNF3, ZNF30, ZNF300, ZNF300P1, ZNF302, ZNF304, ZNF321P, ZNF324B, ZNF331, ZNF333, ZNF334, ZNF33A, ZNF33B, ZNF341, ZNF343, ZNF345,
ZNF35, ZNF350, ZNF354A, ZNF354C, ZNF37A, ZNF382, ZNF396, ZNF398, ZNF41, ZNF410, ZNF414, ZNF416, ZNF418, ZNF420, ZNF425, ZNF426, ZNF428, ZNF43, ZNF432, ZNF436, ZNF440, ZNF442, ZNF444, ZNF445, ZNF449,
ZNF45, ZNF454, ZNF460, ZNF461, ZNF470, ZNF473CR, ZNF483, ZNF484, ZNF485, ZNF486, ZNF487, ZNF490, ZNF491, ZNF492, ZNF497, ZNF501, ZNF502, ZNF510, ZNF512, ZNF518B, ZNF521, ZNF524, ZNF525, ZNF527, ZNF528,
ZNF529, ZNF530, ZNF543, ZNF544, ZNF546, ZNF547, ZNF549, ZNF551, ZNF554, ZNF555, ZNF557, ZNF559, ZNF559-ZNF177, ZNF561, ZNF562, ZNF564, ZNF568, ZNF57, ZNF571, ZNF572, ZNF573, ZNF576, ZNF577, ZNF578, ZNF579,
ZNF583, ZNF584, ZNF585A, ZNF585B, ZNF586, ZNF592, ZNF594, ZNF596, ZNF600, ZNF605, ZNF608, ZNF613, ZNF614, ZNF615, ZNF624, ZNF626, ZNF628, ZNF629, ZNF630, ZNF646, ZNF649, ZNF653, ZNF655, ZNF658, ZNF662,
ZNF667, ZNF668, ZNF670, ZNF670-ZNF695, ZNF671, ZNF674, ZNF677, ZNF684, ZNF69, ZNF695, ZNF696, ZNF70, ZNF700, ZNF701, ZNF702P, ZNF707, ZNF709, ZNF71, ZNF714, ZNF717, ZNF726, ZNF738, ZNF746, ZNF747, ZNF75A,
ZNF761, ZNF763, ZNF765, ZNF766, ZNF767P, ZNF773, ZNF774, ZNF776, ZNF780A, ZNF780B, ZNF781, ZNF785, ZNF786, ZNF789, ZNF790, ZNF791, ZNF793, ZNF8, ZNF808, ZNF81, ZNF815P, ZNF816, ZNF816-ZNF321P, ZNF823, ZNF829,
ZNF83, ZNF84, ZNF843, ZNF844, ZNF845, ZNF846, ZNF85, ZNF850, ZNF875, ZNF878, ZNF879, ZNF880, ZNG1B, ZNHIT1, ZNHIT6, ZNRD2, ZPBP, ZSCAN23, ZSCAN31, ZSCAN32, ZSWIM1, ZSWIM5, ZSWIM6, ZWINT, ZYG11B,
ZZEF1
